# molecular adaptor activity

Organism: Arabidopsis thaliana
Source: Gene Ontology annotations
Aspect: molecular function
Further genes annotated only to more specific terms: 329
Evidence codes: EXP inferred from experiment; IBA biological aspect of ancestor; IDA direct assay; IEA electronic annotation; IGI genetic interaction; IMP mutant phenotype; IPI physical interaction; TAS traceable author statement

The binding activity of a molecule that brings together two or more molecules through a selective, non-covalent, often stoichiometric interaction, permitting those molecules to function in a coordinated way.

Genes annotated directly (14):
- AT1G07970 (cytochrome B561, amino-terminal protein): enables, IPI with AT4G30840 PMID:39890949
- NFU3 (NFU domain protein 3): enables, IDA PMID:27784767
- AT4G31805 (WRKY family transcription factor): enables, IGI with AT5G10890 PMID:37639582
- ATARCA (Transducin/WD40 repeat-like superfamily protein): enables, IDA PMID:25489024
- ZYP1b (Myosin heavy chain-related protein): enables, IPI with AT4G24710 PMID:36504011; IBA
- AT1G20920 (P-loop containing nucleoside triphosphate hydrolases superfamily protein): enables, IMP PMID:37415266
- AT5G10890 (myosin heavy chain-like protein): enables, IGI with AT4G31805 PMID:30429609
- AT3G02330 (Pentatricopeptide repeat (PPR) superfamily protein): enables, IPI with MORF3, RIP1 PMID:26048647; IBA
- CBL (cystathionine beta-lyase): enables, EXP PMID:11402193
- AT1G23790 (dicer-like protein (DUF936)): enables, IPI with AUG7 PMID:38079222
- AT2G26780 (ARM repeat superfamily protein): enables, IEA
- ZYP1a (Myosin heavy chain-related protein): enables, IPI with AT4G24710 PMID:36504011; IBA
- GAD (glutamate decarboxylase): enables, EXP PMID:19580813
- SRFR1 (Tetratricopeptide repeat (TPR)-like superfamily protein): enables, TAS PMID:18774967

Genes annotated directly: enables, IBA (29):
- AT1G50060 (CAP (Cysteine-rich secretory proteins, Antigen 5, and Pathogenesis-related 1 protein) superfamily protein)
- AT2G19970 (CAP (Cysteine-rich secretory proteins, Antigen 5, and Pathogenesis-related 1 protein) superfamily protein)
- AT2G19980 (CAP (Cysteine-rich secretory proteins, Antigen 5, and Pathogenesis-related 1 protein) superfamily protein)
- AT3G09590 (CAP (Cysteine-rich secretory proteins, Antigen 5, and Pathogenesis-related 1 protein) superfamily protein)
- AT3G18940 (clast3-like protein)
- AT3G19690 (CAP (Cysteine-rich secretory proteins, Antigen 5, and Pathogenesis-related 1 protein) superfamily protein)
- AT4G07820 (CAP (Cysteine-rich secretory proteins, Antigen 5, and Pathogenesis-related 1 protein) superfamily protein)
- AT4G25780 (CAP (Cysteine-rich secretory proteins, Antigen 5, and Pathogenesis-related 1 protein) superfamily protein)
- AT4G25790 (CAP (Cysteine-rich secretory proteins, Antigen 5, and Pathogenesis-related 1 protein) superfamily protein)
- AT4G30320 (CAP (Cysteine-rich secretory proteins, Antigen 5, and Pathogenesis-related 1 protein) superfamily protein)
- AT4G30790 (autophagy-like protein)
- AT4G31470 (CAP (Cysteine-rich secretory proteins, Antigen 5, and Pathogenesis-related 1 protein) superfamily protein)
- AT4G33710 (CAP (Cysteine-rich secretory proteins, Antigen 5, and Pathogenesis-related 1 protein) superfamily protein)
- AT4G33720 (CAP (Cysteine-rich secretory proteins, Antigen 5, and Pathogenesis-related 1 protein) superfamily protein)
- AT4G33730 (CAP (Cysteine-rich secretory proteins, Antigen 5, and Pathogenesis-related 1 protein) superfamily protein)
- AT5G02730 (CAP (Cysteine-rich secretory proteins, Antigen 5, and Pathogenesis-related 1 protein) superfamily protein)
- AT5G26130 (CAP (Cysteine-rich secretory proteins, Antigen 5, and Pathogenesis-related 1 protein) superfamily protein)
- AT5G57625 (CAP (Cysteine-rich secretory proteins, Antigen 5, and Pathogenesis-related 1 protein) superfamily protein)
- AT5G66590 (CAP (Cysteine-rich secretory proteins, Antigen 5, and Pathogenesis-related 1 protein) superfamily protein)
- BIGYIN (Tetratricopeptide repeat (TPR)-like superfamily protein)
- DSS1(I) (deletion of SUV3 suppressor 1(I))
- DSS1(V) (DSS1 homolog on chromosome V)
- EMB2771 (E3 ubiquitin ligase)
- FIS1B (Tetratricopeptide repeat (TPR)-like superfamily protein)
- PR-1-LIKE (pathogenesis-related protein-1-like protein)
- PR1 (pathogenesis-related protein 1)
- PRB1 (basic pathogenesis-related protein 1)
- REV1 (DNA-directed DNA polymerase)
- TPR8 (Tetratricopeptide repeat (TPR)-like superfamily protein)

Identifier: GO:0060090
Synonyms: binding, bridging
Parent terms: is a molecular_function
Child terms with annotated genes: triplet codon-amino acid adaptor activity (11); protein-macromolecule adaptor activity (315); membrane-membrane adaptor activity (5)
